coarctation of the aorta
Homo sapiens, Rat Genome Database disease ontology annotations

A congenital heart disease that is characterized by the luminal narrowing of the thoracic aortic arch, typically located just beyond the left subclavian artery. This narrowing creates an obstruction that can lead to significant cardiovascular complications, including systemic hypertension, left ventricular hypertrophy, and eventually heart failure.

Identifier: DOID:0051054
Synonyms: Aorta Coarctation; Aorta Dominant Coarctation; Aortic Coarctation; Aortic Coarctations; Coarctation of Aorta; Coarctation of Aorta Dominant
Parent terms: is a congenital heart disease
Child terms with annotated genes: PHACE Association (1)
Evidence codes: IAGP association of genotype and phenotype; ISO sequence orthology

Genes annotated directly (26):
- ZNF148 (zinc finger protein 148): IAGP from ClinVar PMID:25741868
- RNF213 (ring finger protein 213): IAGP from ClinVar PMID:28492532
- ARSL (arylsulfatase L): IAGP from ClinVar PMID:12567415
- NIPBL (NIPBL cohesin loading factor): IAGP from ClinVar PMID:25741868
- ELN (elastin): IAGP from ClinVar PMID:28492532
- CHD7 (chromodomain helicase DNA binding protein 7): IAGP from ClinVar PMID:16400610
- PGM1 (phosphoglucomutase 1): IAGP from ClinVar PMID:19625727
- OBSL1 (obscurin like cytoskeletal adaptor 1): IAGP from ClinVar PMID:25741868
- NF1 (neurofibromin 1): IAGP from ClinVar PMID:17576681; IAGP from ClinVar PMID:25741868
- EP300 (EP300 lysine acetyltransferase): IAGP from ClinVar PMID:25741868
- PTPN11 (protein tyrosine phosphatase non-receptor type 11): IAGP from ClinVar PMID:11992261
- ACE (angiotensin I converting enzyme): ISO PMID:18419956
- ALX4 (ALX homeobox 4): IAGP from ClinVar PMID:19692347
- SMAD6 (SMAD family member 6): IAGP from ClinVar PMID:25741868
- SPOP (speckle type BTB/POZ protein): IAGP from ClinVar PMID:25741868
- JAG1 (jagged canonical Notch ligand 1): IAGP from ClinVar PMID:10220506; IAGP from ClinVar PMID:11139247; IAGP from ClinVar PMID:29483232
- STAT3 (signal transducer and activator of transcription 3): IAGP from ClinVar PMID:25741868
- ACADVL (acyl-CoA dehydrogenase very long chain): IAGP from ClinVar PMID:17999356
- DYRK1A (dual specificity tyrosine phosphorylation regulated kinase 1A): IAGP from ClinVar PMID:25741868
- MTHFR (methylenetetrahydrofolate reductase): IAGP PMID:19764075
- KMT2D (lysine methyltransferase 2D): IAGP from ClinVar; IAGP from ClinVar PMID:18414213
- ETS1 (ETS proto-oncogene 1, transcription factor): IAGP from ClinVar PMID:25741868
- EEF1A2 (eukaryotic translation elongation factor 1 alpha 2): IAGP from ClinVar PMID:25741868
- AGT (angiotensinogen): treatment, IAGP PMID:21450583
- GATA6 (GATA binding protein 6): IAGP from ClinVar PMID:29483232
- KYNU (kynureninase): IAGP from ClinVar PMID:25741868

Genes annotated directly: IAGP from ClinVar (6):
- HECW2 (HECT, C2 and WW domain containing E3 ubiquitin protein ligase 2)
- MYH6 (myosin heavy chain 6)
- MYO15A (myosin XVA)
- NOTCH1 (notch receptor 1)
- NSD1 (nuclear receptor binding SET domain protein 1)
- UNC13A (unc-13 homolog A)

Further genes annotated to more specific terms (1):
BRAF
